Organism: Mus musculus
Source: miEAA, GO Annotations indirect mature

microRNAs (19):
mmu-miR-466i-5p, mmu-miR-1198-5p, mmu-miR-202-5p, mmu-miR-421-3p, mmu-miR-15a-5p, mmu-miR-1187, mmu-miR-126a-5p, mmu-miR-466d-5p, mmu-miR-511-3p, mmu-miR-1192, mmu-miR-495-3p, mmu-miR-466k, mmu-miR-466l-5p, mmu-miR-466e-5p, mmu-miR-3092-3p, mmu-miR-218-5p, mmu-miR-335-3p, mmu-miR-466a-5p, mmu-miR-466p-5p

microRNA set: mesenchymal stem cell migration (GO:1905319)
